Disease: Monocyte count result
Species: Homo sapiens
Database: DisGeNET, all sources
UMLS: C0750880
Class: Laboratory or Test Result

Score 0.1 to 0.3 (139):
ABO, ACVRL1, ARVCF, ATF3, BCL2, CAPN3, CCND3, CDK6, CDKN2A, CDX2, CCR3, ACKR2, CMKLR1, COL1A1, COL4A1, CSF1, CSF1R, CX3CR1, CYP8B1, DARS1, ENSA, ERF, ETS1, FOXO1, FLT3,
ACKR1, GCNT2, GGT5, GNA12, GPR35, GYPA, HBB, HLA-A, HLA-B, HLA-DPB1, IRF8, ITGA4, KCNN4, LSP1, LYZ, NFIX, NFKBIE, NINJ2, PAK2, PDGFRB, RPN1, RREB1, ATXN2, SLC2A1, SLC22A4,
THRB, TNFRSF1A, TRPS1, VARS1, EVI5, KSR1, CTDP1, NHERF1, BCL2L11, SH2B3, IKZF1, ANAPC10, HBS1L, KDELR2, DUSP14, GLMN, ANKRD26, PTGR1, MAST1, MYO16, RRP12, PLCB1, SMG6, TNFRSF13B, IL17RA,
PNKD, CCDC69, ARRDC2, BBC3, SETD2, HOOK2, PDZRN4, EHD4, CSNK1G1, WBP1L, TENT5C, DPP8, CRYBG2, RCBTB1, ACOXL, DOCK10, OTOR, PRTFDC1, SPC25, TBC1D14, MEAK7, MARK4, PROK2, CDH23, VSIR,
ANKRD55, TREML2, RPAP2, SCD5, VMP1, FAM234A, SSH2, TADA2B, NOSTRIN, JAML, EMID1, CCDC26, NOL4L, CD300LF, NOL4L-DT, TTLL11, SSBP4, ADGRF5, DAGLB, SLC41A1, PAN3, POC1B, RAB37, MIR3667HG, CASC15,
ZYG11A, MIR4435-2HG, MIR3936HG, LINC00598, CCR2, NINJ2-AS1, CADM3-AS1, OSER1-DT, LINC02580, PELATON, KRABD1, TSPOAP1-AS1, LINC01475, LINC01485
